# integrin alpha4-beta7 complex

Organism: Rattus norvegicus
Source: Gene Ontology annotations
Aspect: cellular component
Evidence codes: IBA biological aspect of ancestor; IEA electronic annotation; ISO sequence orthology

An integrin complex that comprises one alpha4 subunit and one beta7 subunit.

Genes annotated directly (2):
- Itga4 (integrin subunit alpha 4): part of, IBA; IEA; ISO
- Itgb7 (integrin subunit beta 7): part of, IEA; ISO

Identifier: GO:0034669
Synonyms: alpha4-beta7 integrin complex
Parent terms: is a integrin complex
